autosomal dominant nonsyndromic deafness 86
Homo sapiens, Rat Genome Database disease ontology annotations

An autosomal dominant nonsyndromic deafness characterized by late-onset progressive hearing loss through p53-mediated hair cell apoptosis that has material basis in heterozygous mutation in the THOC1 gene on chromosome 18p11.

Identifier: DOID:0070610
Synonyms: Deafness, autosomal dominant 86; DFNA86; HEARING LOSS, AUTOSOMAL DOMINANT 86
Parent terms: is a autosomal dominant nonsyndromic deafness
Evidence codes: IAGP association of genotype and phenotype

Genes annotated directly (1):
- THOC1 (THO complex subunit 1): IAGP from OMIM
